tail myotome
Mus musculus, Alliance of Genome Resources curated wild-type expression

Identifier: EMAPA:35849
Parent terms: is a myotome; part of tail dermomyotome
Aspect: anatomical structure

Genes expressed here (1):
- Fgf7 (fibroblast growth factor 7): (TS22, RNA in situ) PMID:8186145
